# Nuchal Bleb, Familial

Organism: Rattus norvegicus
Source: Rat Genome Database disease ontology annotations
Evidence codes: ISO sequence orthology

Genes annotated directly (10):
- Cbl (Cbl proto-oncogene): ISO from ClinVar PMID:20555362
- Sos1 (SOS Ras/Rac guanine nucleotide exchange factor 1): ISO from ClinVar PMID:17143285
- Ascc1 (activating signal cointegrator 1 complex subunit 1): ISO from ClinVar PMID:25741868
- Arid1a (AT-rich interaction domain 1A): ISO from ClinVar PMID:23097632
- Cdc42 (cell division cycle 42): ISO from ClinVar PMID:25741868
- Sufu (SUFU negative regulator of hedgehog signaling): ISO from ClinVar PMID:22958902
- Ptpn11 (protein tyrosine phosphatase, non-receptor type 11): ISO from ClinVar PMID:11992261
- Ryr1 (ryanodine receptor 1): ISO from ClinVar PMID:25741868
- Cftr (CF transmembrane conductance regulator): ISO from ClinVar PMID:12815607
- Sec23b (SEC23 B, COPII component): ISO from ClinVar PMID:19561605

Genes annotated directly: ISO from ClinVar (7):
Trio, Piezo1, Pafah1b1, Mgat2, Smarcb1, Nkx2-5, Col1a1

Identifier: DOID:9003145
Synonyms: Fetal cystic hygroma; NUCHAL CYSTIC HYGROMA
Parent terms: is a cystic lymphangioma; is a Hydrops Fetalis
